Organism: Danio rerio
Source: Alliance of Genome Resources disease annotations
Evidence codes: IEA electronic annotation

Associated genes (2):
- il12ba (interleukin 12Ba): implicated via orthology, IEA based on IL12B (Hsa)
- il12bb (interleukin 12B, b): implicated via orthology, IEA based on IL12B (Hsa)

Further genes annotated to more specific terms (9):
- cftr (CF transmembrane conductance regulator)
- lta (lymphotoxin alpha (TNF superfamily, member 1))
- mhc2d8.45b1 (major histocompatibility complex class II d8.45b1)
- mhc2dab (major histocompatibility complex class II DAB gene)
- mhc2dbb (major histocompatibility complex class II DBB gene)
- mhc2dcb (major histocompatibility complex class II DCB gene)
- mhc2dgb (major histocompatibility complex class II DGB gene)
- tnfa (tumor necrosis factor a (TNF superfamily, member 2))
- tnfb (tumor necrosis factor b (TNF superfamily, member 2))

Disease: salmonellosis
A primary bacterial infectious disease caused by the bacteria of the genus Salmonella. It has symptoms diarrhea, fever, vomiting, and abdominal cramps 12 to 72 hours after infection. In most cases, the illness lasts four to seven days, and most people recover without treatment.
Identifier: DOID:0060859
Synonyms: salmonella infection; salmonella infections
Parent terms: is a primary bacterial infectious disease; is a Enterobacteriaceae Infections
Child terms with annotated genes: typhoid fever (9)
